Organism: Homo sapiens
Source: Enrichr library Virus-Host PPI P-HIPSTer 2020
Set type: human proteins that interact, or are predicted to interact, with a virus or viral protein
Resource: http://phipster.org/

Genes (44):
ANTXRL, ARHGEF11, ARHGEF4, ARRB2, BAG3, CD8A, CTNNB1, DAAM1, DAAM2, DIAPH1, ENAH, EP300, ESPN, ESR1, EVL, EZR, FASLG, FMNL1, FN1, GRB2, HSP90AA1, HSP90AB1, HSPA5, LILRB1, LILRB2,
MEX3C, NPNT, PALLD, PDE4D, PFAS, PSMD1, RB1, RBL1, RBL2, SRC, SRPK2, STAT1, STAT3, TP53, TRIB3, TRIM28, VARS1, WASF1, YLPM1

Gene list: Yaba-like disease virus 35L protein (gene: 35L)
